Organism: Homo sapiens
Source: Probes & Drugs

Targets (4):
- GRM4 (glutamate metabotropic receptor 4): agonist; biochemical pActivity 5.44; cellular pActivity 5.86
- GRM6 (glutamate metabotropic receptor 6): agonist; biochemical pActivity 5.77; cellular pActivity 5.64
- GRM7 (glutamate metabotropic receptor 7): agonist; biochemical pActivity 4.28; cellular pActivity 4.28
- GRM8 (glutamate metabotropic receptor 8): cellular pActivity 4.44

Compound: LSP1-2111
